Organism: Caenorhabditis elegans
Source: Gene Ontology annotations
Aspect: molecular function
Evidence codes: IEA electronic annotation; IMP mutant phenotype; NAS non-traceable author statement

Genes annotated directly (7):
- col-14 (Cuticle collagen 14;Nematode cuticle collagen N-terminal domain-containing protein): enables, NAS PMID:2753356; IEA
- col-19 (Cuticle collagen 19): enables, NAS PMID:2753356; IEA
- col-34 (Cuticle collagen 34): enables, NAS PMID:1398138; IEA
- col-40 (Cuticle collagen 40): enables, NAS PMID:8299960; IEA
- dpy-10 (Cuticle collagen dpy-10): enables, NAS PMID:8241567; IEA
- let-653 (Protein let-653): enables, IMP PMID:27482894
- sqt-3 (Collagen triple helix repeat protein;Cuticle collagen 1): enables, NAS PMID:2578467; IEA

Genes annotated directly: enables, IEA (156):
bli-1, bli-2, bli-6, col-10, col-101, col-102, col-103, col-104, col-105, col-106, col-107, col-108, col-109, col-110, col-111, col-113, col-114, col-116, col-117, col-118, col-119, col-12, col-120, col-121, col-122,
col-123, col-124, col-125, col-126, col-127, col-129, col-13, col-130, col-132, col-133, col-137, col-138, col-139, col-140, col-141, col-142, col-143, col-144, col-145, col-146, col-147, col-148, col-149, col-150, col-151,
col-152, col-153, col-154, col-155, col-156, col-157, col-158, col-159, col-160, col-161, col-162, col-164, col-165, col-166, col-167, col-168, col-169, col-17, col-170, col-171, col-172, col-173, col-174, col-175, col-176,
col-178, col-179, col-180, col-181, col-183, col-184, col-185, col-186, col-2, col-20, col-3, col-33, col-35, col-36, col-37, col-38, col-39, col-41, col-42, col-43, col-44, col-45, col-48, col-49, col-50,
col-51, col-54, col-58, col-60, col-61, col-62, col-63, col-64, col-65, col-68, col-69, col-7, col-71, col-73, col-74, col-75, col-76, col-77, col-79, col-8, col-80, col-81, col-83, col-84, col-85,
col-86, col-88, col-89, col-9, col-90, col-91, col-92, col-93, col-94, col-95, col-96, col-97, col-98, dpy-13, dpy-14, dpy-17, dpy-2, dpy-3, dpy-4, dpy-5, dpy-7, dpy-8, dpy-9, F59F5.4, lon-3,
ram-2, rol-1, rol-6, rol-8, sqt-1, sqt-2

Further genes annotated to more specific terms (1):
bli-5

GO term: structural constituent of cuticle
The action of a molecule that contributes to the structural integrity of a cuticle.
Identifier: GO:0042302
Parent terms: is a structural molecule activity
Child terms with annotated genes: structural constituent of collagen and cuticulin-based cuticle (11)
